Organism: Homo sapiens
Source: Enrichr library DisGeNET
Set type: genes associated with a disease
Resource: https://www.disgenet.org

Genes (17):
C1D, CHERP, CYFIP1, FCN2, HLA-DRB1, IL10, LRP1, MBL2, MICA, MICB, MRC1, RIPK2, SCAF1, SLC11A1, SOX9, SRA1, TNF

Set: Leprosy, Paucibacillary
